# positive regulation of secretion

Organism: Mus musculus
Source: miEAA, miRPathDB GO Biological process mature

microRNAs (3):
mmu-miR-1960, mmu-miR-378a-3p, mmu-miR-3074-1-3p
